GO term: dendrite morphogenesis
Species: Gallus gallus
Database: Gene Ontology annotations
Description: The process in which the anatomical structures of a dendrite are generated and organized.
Identifier: GO:0048813
Parent terms: is a neuron projection morphogenesis; part of dendrite development; part of cell morphogenesis involved in neuron differentiation
Child terms with annotated genes: dendritic spine morphogenesis (6); dendrite arborization (2)
Aspect: biological process
Evidence codes: IBA biological aspect of ancestor; IEA electronic annotation; ISS sequence or structural similarity

Genes annotated directly (9):
- SDC2 (syndecan 2): involved in, IBA
- BTBD3 (BTB domain containing 3): involved in, IBA
- CTNNA2 (catenin alpha 2): involved in, ISS
- MAP2 (microtubule associated protein 2): involved in, IEA
- ABITRAM (actin binding transcription modulator): involved in, IBA; ISS
- FARP1 (FERM, ARH/RhoGEF and pleckstrin domain protein 1): involved in, ISS
- TMEM106B (transmembrane protein 106B): involved in, IBA; IEA
- MAP6 (microtubule associated protein 6): involved in, IBA; IEA; ISS
- BLOC1S6 (biogenesis of lysosomal organelles complex 1 subunit 6): involved in, IEA

Further genes annotated to more specific terms (7):
A0A8V0X3V8, PHACTR1, CDC42, EPHB2, ZNF365, EPHB3, EPHB1
